Set: Bladder Pain
Species: Homo sapiens
Database: Harmonizome dataset DisGeNET Gene-Phenotype Associations
Link: https://www.disgenet.org/browser/0/1/0/C3160917
Set type: phenotype
Association: gene-phenotype associations curated from genetic association studies
Measurement: genetic association by data aggregation from genome-wide association and other genetic association studies

Genes (22):
- PENK (proenkephalin)
- NGF (nerve growth factor)
- CCL3 (C-C motif chemokine ligand 3)
- TLR4 (toll like receptor 4)
- TLR7 (toll like receptor 7)
- CAMP (cathelicidin antimicrobial peptide)
- PECAM1 (platelet and endothelial cell adhesion molecule 1)
- CRHR2 (corticotropin releasing hormone receptor 2)
- F2RL3 (F2R like thrombin or trypsin receptor 3)
- SLC2A1 (solute carrier family 2 member 1)
- POMC (proopiomelanocortin)
- IL6 (interleukin 6)
- IL1B (interleukin 1 beta)
- HMGB1 (high mobility group box 1)
- INPP5D (inositol polyphosphate-5-phosphatase D)
- ADRA1A (adrenoceptor alpha 1A)
- BDNF (brain derived neurotrophic factor)
- TNF (tumor necrosis factor)
- TAC1 (tachykinin precursor 1)
- PAWR (pro-apoptotic WT1 regulator)
- CTH (cystathionine gamma-lyase)
- MIF (macrophage migration inhibitory factor)
